Gene list: PMC3116111__F1
Species: Homo sapiens
Database: Harmonizome dataset PFOCR Pathway Figure Associations 2023
Description: Graphical representation of the candidate genes involved in the pharmacodynamics of doxorubicin in a stylized cancer cell (Pathway Figure Optical Character Recognition, )
Study: PMC3116111
Link: https://pfocr.wikipathways.org/figures/PMC3116111__F1.html
Set type: pathway

Genes (17):
ABCB1 ABCC1 ABCC2 ABCG2 CAT ERCC2 GPX1 MLH1 MSH2 NFKB1 NOS3 RALBP1 SLC22A16 SOD1 TOP2A TP53 XDH
